Organism: Homo sapiens
Source: Enrichr library ENCODE and ChEA Consensus TFs from ChIP-X
Set type: target genes near binding peaks of a transcription factor in ChIP experiments

Genes (319):
AGAP1, HS3ST3B1, DHX37, CCND2, FOXN3, GCC2, GNG7, EDC3, PGPEP1, PSD2, BBC3, COX6B2, KITLG, SORCS3, SNX15, KPNA1, TRIM32, TBX2, ATXN7L3, NUDCD2, AEN, NTRK2, RRAD, CDC50A, EPHB2,
MDM2, ADRB2, LTBP1, PLK2, CALD1, SKIDA1, SPATA18, CPEB2, GPC6, FOXF1, ANKRD11, NEFL, SGCB, NELL2, SLC12A4, DSE, SLC35E4, SCAMP1, CDKL1, INPP5B, TRIM55, ZNF365, EFNA4, CHD2, TUBB4B,
ACAD11, PDGFC, CRELD1, DYRK3, IQCH, RRM2B, HS6ST2, HSD17B8, COL1A1, MAP3K20, TIGAR, GLRX2, LAPTM5, PCNA, LASP1, TFDP1, ASTN2, TNFAIP8, ADRB1, PCGF5, CSMD1, MED4, KAT2B, SLC30A1, FCHO2,
CIMIP2A, HES2, SMARCD3, GCNT2, NELL1, TP53INP1, NECTIN1, STARD4, JPH2, BLOC1S2, IRF2BP2, OSBPL3, TNRC18, SUSD6, ARHGEF12, OBSL1, SF3A3, NOS1AP, CAVIN2, GASK1B, ATP6V0A4, ATG4A, TBX18, EPHA2, SERTAD1,
LENEP, OC90, FAM13C, VPS41, VPS13C, ENC1, TLR3, ALAD, FRMD4A, SVOP, AEBP2, KCNN3, BMPER, NHS, SMIM7, MIR219A1, SORCS2, PRKAG2, BCL11B, BTG2, CACNA1C, NKX3-1, SCN4B, RORA, NPR3,
TLE1, PTPRM, BAX, GAS6, NOTCH1, PPM1D, LRIG3, EI24, PRX, PUM1, LIF, SNX16, ABHD1, CLRN3, PDGFRA, S100A2, DYNLT4, FOSL1, MAPK9, CCNG1, E2F7, ZMAT3, RPS27L, GPC3, EBF1,
TNFRSF10B, UNC5B, VAMP4, AP4S1, TMEM44, WDR43, MTHFD1L, CEP85L, FZD1, LBX1, GADD45A, DDB2, CDC42EP3, RGMA, DCUN1D3, PRDM1, POLE2, VOPP1, BIRC8, NLGN1, PLK3, MYO3B, SERPINE2, KCNMA1, RXRB,
LSG1, QRFP, ANKRD17, HNRNPUL1, SCAND1, DNAJC22, CDKN1A, GSTZ1, PRSS12, PCNX2, PTPN14, GDF15, FHL2, TCN2, SESN2, BACH1, CAPNS1, XPO7, SPR, ENTPD6, MAP4, RBPJ, COL2A1, ZNF397, FBXW4,
COL11A2, CD180, CRLF1, TSGA10, ASCC3, SKA3, ATF3, MSI2, PMAIP1, NEO1, FER, KCNC2, HOXA4, CDH11, MYBL1, THRB, CHD9, AXL, CCP110, ACTN1, KCNN4, RUNX1, TMUB2, MRPS31, ABHD5,
FBXO22, NUDT15, ZNF608, PCDH7, HAAO, APAF1, SAC3D1, AFF3, ZBTB7B, RAP2B, ABL1, MAD1L1, LATS2, TRIAP1, IER5, SRD5A1, BANF2, TRIM22, ATL1, SLC12A7, HOXA5, LMNB1, ACBD6, CFTR, OCIAD1,
LAMA2, SEMA6A, ALDH3A1, FAS, JAG1, PRRT3, ALOX5, POLE3, TPO, HOXA6, NUCKS1, VAMP2, GSE1, RAB1A, MMP2, CCDC60, CCBE1, DDIT4, ADORA2B, EPHA4, CYP3A7, GLIPR2, TGFBR3, SLC39A7, EDA2R,
MAP4K4, PTP4A1, SLC34A3, SYNC, NAALADL1, EDN2, RPS19, P2RY6, RFLNA, PHF14, FST, METAP1, VIM, ANKRD10, GRIA1, PRKCE, RING1, SPAG9, GDNF, PARD3B, PREB, ADGRB3, TUBB6, CCNG2, NTNG1,
CAMK2D, UBE2G2, ESPN, BNC2, TMEM183A, NR4A2, APBB2, BTG1, MDM4, FITM2, PHLDA3, FOXL1, RARRES1, ADRA1D, RRM2, PIDD1, SYNE1, EDDM3A, LINC00474

Gene list: TP53_CHEA
